# macromolecular complex binding

Organism: Homo sapiens
Source: Harmonizome dataset GO Molecular Function Annotations 2015
Set type: molecular function

Interacting selectively and non-covalently with any macromolecular complex. (Gene Ontology, GO_0044877)

Genes (1293):
AAK1, ABI1, ABI2, ABI3BP, ABL1, ABL2, ACHE, ACTB, ACTL6A, ACTN1, ACTN2, ACTN3, ACTN4, ACTR2, ACTR3, ACVR1, ACVR1B, ACVR2A, ACVR2B, ACVRL1, ADAM10, ADAM11, ADAM15, ADAM17, ADAM2,
ADAM22, ADAM23, ADAM9, ADAMTS13, ADAMTS5, ADAMTS8, ADCY2, ADD1, ADD2, ADGRG1, ADM2, ADNP, ADORA1, ADRA2A, ADRM1, ADSS1, AGO1, AGO2, AIF1, AIF1L, AIRE, AJUBA, AMBP, ANGPTL3, ANKRA2,
ANKRD17, ANKRD54, ANTXR1, ANXA11, ANXA7, AOC1, AP1AR, APBA1, APBB1, APC, APC2, APEX1, APOA1, APOA2, APOE, APOL2, APOL5, APTX, AR, ARHGEF2, ARID1A, ARID3A, ARID3C, ARID5A, ARL3,
ARPC1A, ARPC1B, ARPC2, ARPC3, ARPC5, ARRB2, ARX, ASCL1, ASF1A, ASH1L, ASPN, ATAD2, ATAD2B, ATF1, ATF2, ATG101, ATM, ATOH1, ATP1B1, ATP6V0D1, ATP6V1B1, ATR, ATRX, ATXN1, ATXN7,
BACC1, BAG3, BAG6, BAHCC1, BAHD1, BAP1, BARX2, BAZ1B, BCAP31, BCAS3, BCKDHB, BCL2L11, BCL6, BDP1, BEND6, BHLHE22, BHMT, BIN1, BIRC5, BLOC1S6, BOP1, BRD2, BRD3, BRD4, BRK1,
C1QBP, C1QTNF1, C6orf15, C8A, C8B, C8G, CALCOCO1, CALR, CALY, CAMSAP1, CAMSAP2, CAMSAP3, CAMTA2, CAPN6, CAPZB, CARMIL1, CASP8, CAV3, CBFA2T3, CBX1, CBX2, CBX4, CBX5, CBX7, CCAR2,
CCBE1, CCDC87, CCDC88A, CCN1, CCN2, CCN3, CCN4, CCN5, CCN6, CCND1, CCNT1, CCSER2, CD151, CD226, CD2BP2, CD300LG, CD36, CD3E, CD3G, CD44, CD74, CD81, CD9, CDC45, CDC5L,
CDC6, CDC73, CDCA5, CDH13, CDK4, CDK5RAP1, CDK5RAP2, CDK9, CDKN1A, CDKN1B, CEBPA, CEBPB, CENPA, CENPB, CENPE, CENPF, CENPH, CEP131, CEP290, CEP350, CEP57, CEP57L1, CETN1, CETN2, CFLAR,
CGN, CHAF1A, CHAF1B, CHD4, CHD6, CHD7, CHD8, CHP1, CIB2, CIC, CIITA, CITED1, CITED2, CLASP1, CLASP2, CLIP1, CLIP2, CLIP3, CLOCK, CLSPN, COCH, COG2, COL14A1, COL16A1, COL3A1,
COL4A3, COL5A1, COL5A3, COLEC12, COMP, CORO1A, CORO1B, CORO1C, CORO2A, CORO2B, CORO6, COXFA4, CPEB2, CPS1, CRAMP1, CREB3L1, CREBBP, CRHR1, CRIPT, CRP, CRTAP, CRX, CRYAB, CTBP2, CTCF,
CTNNA1, CTNNA2, CTNNA3, CTNNAL1, CTNNB1, CTR9, CTSB, CTSH, CTSK, CTSL, CTSS, CTSV, CUX1, CXADR, CYFIP1, DAB2, DAB2IP, DAG1, DBNL, DCN, DCX, DDR1, DDR2, DDX1, DDX3X,
DHX29, DHX30, DLG4, DLX1, DLX2, DLX3, DMAP1, DMP1, DMRT1, DMTF1, DNAJC1, DNAJC2, DNM1, DNM2, DNMT1, DNMT3A, DOCK2, DOK1, DOK2, DOK3, DOK4, DOK5, DOK6, DOK7, DPPA2,
DSPP, DST, DYNC1I1, EBF2, ECM2, EDIL3, EED, EEFSEC, EFL1, EGFL6, EGFR, EGR2, EIF2A, EIF2S1, EIF3K, EIF5A, EIF5A2, EIF5AL1, EIF6, ELK1, ELK4, ELOC, ELP1, ELP2, ELP3,
ELP4, EML1, EML2, EMP2, ENG, ENPP1, EOMES, EP300, EP400, EPCAM, EPS8L1, ERAL1, ERBIN, ERCC6, ERCC8, ERI1, ERMN, ESM1, ESPN, ESR1, ETF1, EYA3, EZH1, EZH2, EZR,
FAAP24, FABP1, FADD, FANCM, FAP, FBLN5, FCAR, FCER1A, FCER1G, FCER2, FCGR1A, FCGR1BP, FCGR2A, FCGR2B, FCGR2C, FCGR3A, FCGR3B, FCGRT, FCHO1, FERMT3, FGF13, FGR, FKBP1A, FLCN, FLI1,
FLNA, FLNC, FLT3, FMNL1, FMR1, FN1, FNTA, FOXC2, FOXN4, FOXO1, FOXO3, FRS2, FRS3, FSCN1, FSCN2, FSCN3, FST, FSTL3, FYB1, FYN, GABARAP, GABARAPL1, GABARAPL2, GABPA, GAPDH,
GAS2L3, GAS7, GATA1, GATA2, GATA4, GATA6, GATAD2B, GFAP, GLI1, GLI2, GLI3, GMFB, GMFG, GMNC, GNA11, GNA12, GNA13, GNA14, GNA15, GNAI1, GNAI2, GNAI3, GNAL, GNAO1, GNAQ,
GNAS, GNAT1, GNAT2, GNAT3, GNAZ, GNB1, GNB2, GNB4, GON4L, GP5, GP6, GPER1, GPIHBP1, GPNMB, GRB10, GRHL1, GRHL2, GRHL3, GSK3B, GUF1, H1-0, H1-1, H1-2, H1-3, H1-4,
H1-5, H1-8, H2AZ1, H3-5, HADHA, HADHB, HCFC1, HDAC1, HDAC2, HDAC3, HDAC6, HDAC7, HDGFL2, HES5, HESX1, HHEX, HINFP, HIRA, HLA-DMB, HLA-DOA, HLA-DOB, HLA-DRA, HLA-DRB1, HMG20A, HMG20B,
HMGA2, HMGB1, HMGB2, HMGB3, HMGB4, HMGN1, HMGN2, HMGN3, HMGN4, HMGN5, HMGXB4, HNRNPC, HOOK3, HOXC13, HOXD10, HOXD13, HP1BP3, HRG, HSD17B12, HSF1, HSP90AA1, HSP90AB1, HSPA5, HSPA8, HTR2A,
ICAM1, ICAM2, ICAM3, ICAM4, ICAM5, IFIH1, IFNA10, IFNA14, IFNA16, IFNA17, IFNA2, IFNA21, IFNA4, IFNA5, IFNA6, IFNA7, IFNA8, IFNB1, IFNE, IFNK, IFNW1, IFT54, IFT74, IGF1, IGF1R,
IGF2, IGHMBP2, ILK, ING2, ING5, INS, INSL3, INSM1, IQGAP1, IQGAP2, IRS1, IRS2, IRS4, ISL1, IST1, ITCH, ITGA1, ITGA10, ITGA11, ITGA2, ITGA2B, ITGA3, ITGA5, ITGA6, ITGA7,
ITGA9, ITGAL, ITGB1, ITGB1BP1, ITGB1BP2, ITGB2, ITGB5, ITGB6, ITPRID2, JAKMIP1, JAKMIP2, JAKMIP3, JAM3, JAML, JARID2, JCHAIN, JDP2, KASH5, KAT2A, KAT2B, KAT5, KAT6A, KATNA1, KATNAL1, KATNAL2,
KATNB1, KCTD2, KCTD5, KDM1A, KDM5A, KDM8, KDR, KHDRBS1, KIF11, KIF12, KIF13A, KIF13B, KIF14, KIF15, KIF16B, KIF17, KIF18A, KIF18B, KIF19, KIF1A, KIF1B, KIF1C, KIF20A, KIF20B, KIF21A,
KIF21B, KIF22, KIF23, KIF24, KIF25, KIF26A, KIF26B, KIF27, KIF2A, KIF2B, KIF2C, KIF3A, KIF3B, KIF3C, KIF4A, KIF4B, KIF5A, KIF5B, KIF5C, KIF6, KIF7, KIF9, KIFC1, KIFC2, KIFC3,
KLC3, KLHDC3, KLHL17, KLRC1, KLRC2, KLRD1, KMT2A, KRAS, KRIT1, KRT14, KRT19, KRT74, KRT8, L1CAM, L3MBTL1, LACRT, LAMA5, LAMB1, LAMB2, LAMB3, LASP1, LCA5, LCK, LCP1, LDB1,
LDLR, LDLRAP1, LEF1, LGALS3, LHX2, LIMA1, LIPC, LMBRD1, LMO2, LOXL2, LRP1, LRP8, LRPPRC, LRRC15, LRRN3, LRWD1, LTBP4, LUM, LYN, LZTFL1, MACF1, MACROH2A1, MACROH2A2, MADCAM1, MALSU1,
MAP10, MAP1A, MAP1B, MAP1LC3A, MAP1LC3B, MAP1LC3B2, MAP1LC3C, MAP1S, MAP2, MAP4, MAP6, MAP6D1, MAP7D3, MAPK8IP2, MAPRE1, MAPRE2, MAPRE3, MAPT, MARCKS, MARK4, MAST2, MAX, MAZ, MB21D2, MBD2,
MBD3, MBD5, MBD6, MCMBP, MECP2, MED1, MED12, MED31, MEF2A, MEF2C, MEIOB, MEIS1, MEIS3, MEN1, MEOX1, MFAP2, MFGE8, MICALL2, MID1, MID2, MIDEAS, MIER1, MIER2, MIER3, MIS18BP1,
MITF, MKRN1, MLC1, MLH1, MLH3, MLKL, MLPH, MMP13, MMP14, MMP9, MNT, MORF4L1, MPO, MRC2, MS4A1, MS4A2, MSGN1, MSH2, MSH6, MSR1, MTA1, MTA2, MTA3, MTCL1, MTHFR,
MTIF2, MTIF3, MTM1, MTOR, MTSS1, MTUS2, MUM1, MUTYH, MYB, MYBL1, MYBL2, MYC, MYH10, MYH11, MYH14, MYH3, MYH8, MYH9, MYL4, MYO10, MYO16, MYO18A, MYO1B, MYO1D, MYO1E,
MYO3A, MYO6, MYO7A, MYO9B, MYOD1, MYOG, MYPOP, MYSM1, NAA10, NAA15, NAA16, NANOG, NAP1L2, NCKAP1, NCKAP1L, NCOA1, NCOA2, NCOA3, NCOA5, NCOA6, NCOR1, NCOR2, NDE1, NDEL1, NDRG1,
NDUFA8, NDUFA9, NEBL, NEFH, NEFM, NEIL2, NELFA, NES, NEUROD1, NEUROG1, NEUROG3, NEXN, NFATC3, NFKB1, NFKB2, NFKBIA, NFYB, NHERF1, NID1, NID2, NIPBL, NISCH, NKAP, NKX2-2, NKX2-5,
NKX6-1, NMD3, NME1, NME4, NOC2L, NOTCH1, NPM1, NPM2, NPNT, NR0B2, NR5A1, NRAS, NSD1, NSD2, NSF, NUMA1, NUP62, NUPR1, NUSAP1, OGG1, OLA1, ORC1, OTOF, OXA1L, P3H1,
PAF1, PAFAH1B1, PAK1, PANX1, PATZ1, PAX3, PAX6, PBRM1, PBX2, PCF11, PCGF2, PCLAF, PCNA, PCOLCE, PCOLCE2, PCSK2, PCSK9, PDCL, PDGFA, PDGFB, PDPK1, PDX1, PDZK1, PELP1, PER1,
PES1, PEX1, PEX14, PEX26, PEX6, PFKP, PGAM5, PHC1, PHF13, PHF21A, PHF6, PHF8, PHIP, PI4K2A, PICK1, PIK3R1, PIK3R5, PIM1, PIP, PITX2, PKM, PKN1, PKNOX2, PKP1, PKP2,
PLAC8, PLK1, PLK2, PLPP3, PLS1, PMS2, PODN, POLA1, POLB, POLD1, POLE, POLG, POLQ, POLR2B, POLR3A, POLR3D, POU1F1, POU4F2, PPARA, PPARG, PPARGC1A, PPFIA2, PPIB, PPIH, PPP1CA,
PPP1R9A, PQBP1, PRC1, PRDM13, PRDM8, PRIMPOL, PRKAA1, PRKAA2, PRKCB, PRMT5, PRMT7, PRNP, PROP1, PRPF31, PRPF6, PSMD14, PSMF1, PSMG1, PSRC1, PTCD3, PTCH1, PTEN, PTF1A, PTK2B, PTPN1,
PTPN11, PTPN2, PTPRF, PXN, PYGO2, PYM1, RAB11A, RAB32, RAB38, RACGAP1, RAE1, RAG2, RAN, RAP1A, RAP1B, RARA, RARB, RBBP4, RBM10, RBM3, RBMX, RBPJ, RBX1, RCC1, RCC2,
RCOR1, RCOR2, RCOR3, RCSD1, RECQL5, REEP1, REEP4, REL, RELA, RELB, RELL2, RERE, REST, RFX4, RGS14, RGS9, RICTOR, RING1, RIPK1, RIPK3, RNF135, RNF168, RNF169, RNF2, RNF20,
RNF4, RNF40, RNF8, RP1, RPA1, RPAIN, RPH3A, RPN2, RPRD1B, RPSA, RPTOR, RRAS, RTRAF, RUNX2, RUVBL2, RXRA, S100A8, S100A9, S1PR2, S1PR3, SACS, SAFB, SALL1, SATB1, SATB2,
SBDS, SCAP, SCARB1, SCARF1, SCIN, SEC61A1, SEC61A2, SECISBP2, SEMA7A, SERPINH1, SETSIP, SF3B1, SFRP2, SGIP1, SH2B3, SHANK1, SHARPIN, SHC1, SHMT2, SHROOM1, SHROOM2, SHROOM3, SHROOM4, SIN3A, SIN3B,
SIRT1, SIRT2, SIRT6, SIRT7, SIX1, SIX2, SKA1, SKA2, SKAP1, SKI, SKIL, SLC25A3, SLC27A5, SLC30A9, SLC34A1, SLC6A3, SLC6A4, SMAD2, SMAD3, SMAD4, SMAD6, SMAD7, SMARCA1, SMARCA4, SMARCA5,
SMARCB1, SMARCC1, SMARCC2, SMARCD2, SMARCE1, SMC1A, SMC3, SMURF1, SMYD2, SMYD3, SNAI2, SNAPC4, SNCA, SNX1, SNX2, SNX4, SNX9, SORBS1, SORL1, SOX10, SOX14, SOX15, SOX2, SOX9, SP100,
SP110, SP140, SP140L, SP3, SPAG8, SPARC, SPAST, SPDL1, SPTA1, SPTB, SPTBN1, SRC, SREBF1, SRF, SRGN, SRP54, SRP68, SRP72, SRP9, SRPRA, SSBP1, SSRP1, ST13, STAB1, STAB2,
STAG1, STAG2, STARD9, STAT5B, STIM1, STK11, STRN, STRN3, STRN4, SUN2, SUPT5H, SUV39H1, SUV39H2, SUZ12, SVIL, SYBU, SYDE1, SYK, SYNE1, SYNE2, SYNE3, SYNM, SYP, TAB1, TADA2A,
TADA2B, TAGLN, TAGLN2, TAGLN3, TAL1, TAPBPL, TBC1D5, TCF3, TCF7, TCF7L1, TCF7L2, TDRD3, TELO2, TERB1, TERF1, TERF2, TFAM, TFAP2A, TFAP2B, TGFBI, TGFBR3, TGIF1, THBS1, THBS4, THRA,
THRB, THY1, TICRR, TIMM50, TIMP2, TLE1, TLE4, TLL1, TLN1, TLN2, TMED10, TMEM201, TMOD1, TMOD4, TNFRSF1A, TNN, TNNC1, TNRC18, TNXB, TOP1, TOP2A, TOP2B, TOX, TOX2, TOX3,
TOX4, TP53, TP63, TP73, TPGS1, TPPP, TPR, TRADD, TRAF2, TRERF1, TREX1, TRIM24, TRIM37, TRIM54, TRIOBP, TRPV4, TSHZ3, TSN, TSPAN4, TTC5, TTF1, TTN, TUB, TUBB, TUBGCP5,
TUBGCP6, TULP1, TULP2, TULP3, TWIST2, TXN2, UBD, UBE2T, UBTF, UCHL5, UFD1, UHMK1, UHRF1, ULK1, UMOD, UPF1, UQCRC1, UQCRC2, UQCRFS1, URI1, USH1C, USH2A, USP14, USP3, UTRN,
UVSSA, UXT, VAPA, VAPB, VAX1, VAX2, VCAM1, VCP, VCX, VIL1, VIM, VLDLR, VPS16, VPS28, VPS41, VRK1, VTN, VWF, WAC, WASF1, WASF2, WBP2, WDHD1, WDR12, WDR82,
WHAMM, WRN, YAP1, YBX2, YWHAB, YWHAE, YWHAZ, ZEB1, ZIC2, ZKSCAN2, ZKSCAN3, ZNF207, ZNF326, ZNF431, ZNF541, ZNHIT1, ZSCAN20, ZZZ3

Link: http://amigo.geneontology.org/amigo/term/GO:0044877
